protein-glutamic acid ligase activity
Danio rerio, Gene Ontology annotations

Catalysis of the posttranslational transfer of one or more glutamate residues to a specific residue on a target protein.

Identifier: GO:0070739
Synonyms: protein glutamylase activity; protein-glutamate ligase activity
Parent terms: is a acid-amino acid ligase activity; is a catalytic activity, acting on a protein
Child terms with annotated genes: tubulin-glutamic acid ligase activity (6); protein-glutamic acid ligase activity, initiating (1); protein-glutamic acid ligase activity, elongating (1)
Aspect: molecular function
Evidence codes: ISS sequence or structural similarity

Genes annotated directly (1):
- ttll6 (tubulin tyrosine ligase-like family, member 6): enables, ISS

Further genes annotated to more specific terms (5):
cep41, ttll4, ttll1, tpgs1, ttll9
